# abnormal posterior cardinal vein morphology

Organism: Xenopus laevis
Source: Xenbase phenotype annotations

Any unspecified morphological anomaly of the posterior cardinal vein, such as, for example, abnormal shape or colour.

Genes whose perturbation gives this phenotype (2):
- vegfa.S (vascular endothelial growth factor A S homeolog): morpholino injection PMID:17412318
- vegfa.L (vascular endothelial growth factor A L homeolog): morpholino injection PMID:17412318

Identifier: XPO:0102712
Synonyms: abnormal morphology of posterior cardinal vein
